# sodium-dependent phosphate transport (GO:0044341)

Organism: Homo sapiens
Source: miEAA, GO Annotations indirect mature

microRNAs (4):
hsa-miR-26b-5p, hsa-miR-335-5p, hsa-miR-939-5p, hsa-miR-100-5p
